# CEBPE (CCAAT enhancer binding protein epsilon)

Organism: Homo sapiens
Source: ChEA3 tissue library, cervix
Content: genes co-expressed with the factor in samples of this tissue

Co-expressed genes (300):
CPA2, ADAM24P, PCP2, CFAP57, HMBS, TSSK6, TMEM95, IFITM9P, RP11-548K12.6, DIS3L2P1, DDX28, CH17-53B9.4, CRIPTOP7, TMOD4, RP11-1109M24.12, RP11-505K9.3, GDF9, RP11-434D2.9, NANOS3, RP11-697E2.6, AQP2, RP11-745A24.3, TMPOP2, NTRK1, RP11-305E17.4,
ZAR1L, TMT1AP1, RP11-200A13.3, MARCHF10, TPI1P2, AL358852.1, AP001187.11, TSGA10IP, DOC2GP, ZNF408, RAB41, OR10J6P, STK16, AF131216.1, TTLL13, H1-12P, RP11-408I18.9, DNM1P38, SSR4P1, RP11-864G5.7, HIGD2B, TOB2P1, RPS2P6, TMEM238, WDR38,
LL0XNC01-39B3.1, OR8B9P, SSR1P2, RNF151, S100A1, NKIRAS2, ABLIM2, CIMAP1A, C12orf57, CES1P2, DQX1, TREHP1, INPP5D, H2BC20P, H2AC1, RP11-548K12.4, ZNF319, RPL3L, ADGRF3, H2BC1, AC073063.10, AC073072.1, SPINK4, RP11-480D4.4, LINC03040,
HIGD1AP5, H4C10P, TRIM58, C11orf68, DCPS, SACK1C, MED26, FBXO47, RP11-109L13.5, ATP6V0A4, RP11-430L17.1, SEBOX, LLNLR-271C9.1, NENFP1, GPR61, SPATA2, TULP1, UFSP1, H2BC16P, RP5-1028K7.3, OR7A5, STX16-NPEPL1, CALR3, BEST4, RHOQP1,
RNF167, H4C15, FAM86MP, RPL29P2, CHCHD2P3, LL0XNC01-138C3.2, PIGZ, ZNF668, ICE2P1, MAGEA2B, ZNF689, DBIL5P, LNP1, HSD17B8, RPL7P42, PEX12, RP11-407P18.1, AIFM3, SNAPIN, IMPDH1P6, C10orf55, AC012314.19, SENP3-EIF4A1, ACSM6, RP11-260A9.1,
DNAJC30, SURF1, B3GALT4, EPB42, CHRDL2, H4C7, ST7L, POTEH, RP11-481K16.2, LEKR1, RPL7P30, CHRNG, TEX22, ELOCP28, TIGD6, RP5-875O13.6, AC019206.1, TSNAX-DISC1, PTGDR2, ARPC5L, NOP16, RP13-122B23.9, GPANK1, AC090958.1, RP11-760D2.12,
RP11-478H13.4, NUP210L, SH2D2A, BRF2, CATSPERH, ARIH2OS, HASPIN, PEX39, COMMD5, RAB20, PPP1R1B, BTBD18, TMEM11, HIGD1AP13, SPEF1, TUBA4B, ZNHIT2, VPS25, STPG2, OR7E18P, JMJD6, ZFAND2B, RP11-779O18.2, RP11-98D18.7, GARIN5B,
TLCD1, DYNAP, SLC35A4, SMG8, TAF10, C2orf42, GNB3, CLDN19, RP11-244E17.1, TUT1, WDR88, KCNN2, ELP6, SLC6A2, CTD-2522B17.8, ZNF263, MIP, RP11-173M1.5, ARC, PGC, GPATCH3, RP5-964H19.4, NFKBIE, RP11-864I4.1, MEMO1P4,
ZNF79, HDDC3, RP1-130L23.1, HEXIM2, CEP44, CPLX4, SPATA25, PLSCR2, ZNF530, ARFIP2, AC005786.3, ZBED8L, PXT1, KCNJ12, SLC35G6, HCFC1R1, KLK4, PEX10, ING1, RP11-22C8.1, ALG1L13P, TP53TG5, RP11-365P13.6, RP11-314N13.10, AVPI1,
C1orf35, BCL3, RP11-512N21.1, TTC21A, RP11-745A24.1, CREB3L4, KCNJ18, GADD45B, S100A5, H3-4, AC092066.6, GARIN4, TCTA, FOXC2, MCTS2, ST13P21, RP11-5P18.1, EXOC3L4, AC005517.3, FAM86B3P, CT83, THRSP, RNF225, RPL7AP65, MXD3,
AC004980.7, PHOX2A, RP11-299J3.6, RP13-488H8.1, RP11-119F7.6, MLLT11, RP11-779O18.4, MRPL53, PSMG3, PHLDA2, TARS2, MYL6BP1, CYREN, ANAPC15, RPL31P47, ANKRD54, MYEOV, AC083855.5, FBXL12, SLC50A1, RFESD, DUSP8P5, C9orf43, AC138744.2, OFCC1,
LARP1P1, RP11-548K12.1, TSACC, UBE2J2, CYCSP2, CTC-308K20.3, RIBC1, CTC-571O20.1, WSCD1, KRT18P34, TMEM203, PRCC, EFNA1, ZC3H12A, SYS1, RPS20P35, MECOM, ARMC7, CASP9, CSTF2T, KRTCAP2, FOXL1, SLC25A44, TCIM, WRAP53
